# Reduced erythrocyte galactose-1-phosphate uridylyltransferase activity

Organism: Homo sapiens
Source: Human Phenotype Ontology gene annotations

Activity or concentration of in the level of galactose-1-phosphate uridylyltransferase (GALT; EC 2.7.7.12) in erythrocytes below the lower limit of normal.

Genes with this phenotype in their diseases (1):
- GALT (galactose-1-phosphate uridylyltransferase): classic galactosemia (OMIM:230400, 1/1)

Genes in whose patients this phenotype was looked for and not seen (1):
- GALE (UDP-galactose-4-epimerase): thrombocytopenia 13, syndromic (OMIM:620776, 0/1)

Identifier: HP:4000208
Parent terms: is a Abnormal erythrocyte enzyme concentration or activity
